Pathway: Chloroprocaine Action Pathway
Species: Rattus norvegicus
Database: SMPDB, Enrichment Map gene sets
Identifier: SMP0000394
Note: members projected from human orthologs

Genes (27):
- Slc6a3 (solute carrier family 6 member 3)
- Cacna2d2 (calcium voltage-gated channel auxiliary subunit alpha2delta 2)
- Adra1a (adrenoceptor alpha 1A)
- Kcnd2 (potassium voltage-gated channel subfamily D member 2)
- Slc6a2 (solute carrier family 6 member 2)
- Cacna1a (calcium voltage-gated channel subunit alpha1 A)
- Grin1 (glutamate ionotropic receptor NMDA type subunit 1)
- Atp1b3 (ATPase Na+/K+ transporting subunit beta 3)
- Atp1a3 (ATPase Na+/K+ transporting subunit alpha 3)
- Pcsk2 (proprotein convertase subtilisin/kexin type 2)
- Pomc (proopiomelanocortin)
- Scn1b (sodium voltage-gated channel beta subunit 1)
- Drd1 (dopamine receptor D1)
- Atp1b2 (ATPase Na+/K+ transporting subunit beta 2)
- Atp1b1 (ATPase Na+/K+ transporting subunit beta 1)
- Atp1a4 (ATPase Na+/K+ transporting subunit alpha 4)
- Htr1a (5-hydroxytryptamine receptor 1A)
- Fxyd2 (FXYD domain-containing ion transport regulator 2)
- Grin2a (glutamate ionotropic receptor NMDA type subunit 2A)
- Scn10a (sodium voltage-gated channel alpha subunit 10)
- Cacnb1 (calcium voltage-gated channel auxiliary subunit beta 1)
- Chrna4 (cholinergic receptor nicotinic alpha 4 subunit)
- Atp1a2 (ATPase Na+/K+ transporting subunit alpha 2)
- Atp1a1 (ATPase Na+/K+ transporting subunit alpha 1)
- Chrnb2 (cholinergic receptor nicotinic beta 2 subunit)
- Slc6a4 (solute carrier family 6 member 4)
- Oprm1 (opioid receptor, mu 1)
